Organism: Rattus norvegicus
Source: Gene Ontology annotations
Aspect: biological process
Evidence codes: IBA biological aspect of ancestor; ISO sequence orthology; ISS sequence or structural similarity

Genes annotated directly (3):
- Slc25a51 (solute carrier family 25, member 51): involved in, ISS; IBA; ISO
- Slc25a51l1 (solute carrier family 25, member 51 like 1): involved in, IBA; ISO
- Slc25a52 (solute carrier family 25, member 52): involved in, IBA; ISO

GO term: mitochondrial NAD transmembrane transport
The process in which NAD is transported across a mitochondrial membrane, into or out of the mitochondrion.
Identifier: GO:1990549
Parent terms: is a NAD transmembrane transport
